# lateral cell cortex

Organism: Nakaseomyces glabratus CBS 138
Source: Gene Ontology annotations
Aspect: cellular component
Evidence codes: IEA electronic annotation

The region directly beneath the plasma membrane of the lateral portion of the cell.

Genes annotated directly: located in, IEA (4):
CAGL0F05269g, CAGL0J03168g, CAGL0F00671g, CAGL0K10318g

Further genes annotated to more specific terms (1):
CAGL0C00517g

Identifier: GO:0097575
Parent terms: is a cell cortex region; part of lateral part of cell
Child terms with annotated genes: lateral cortical node (1)
